GO term: negative regulation of adaptive immune memory response
Species: Homo sapiens
Database: Gene Ontology annotations
Description: Any process that stops, prevents or reduces the frequency, rate or extent of adaptive immune memory response.
Identifier: GO:1905675
Synonyms: down regulation of adaptive immune memory response; down-regulation of adaptive immune memory response; downregulation of adaptive immune memory response
Parent terms: is a negative regulation of adaptive immune response; is a regulation of adaptive immune memory response
Regulates: negatively regulates adaptive immune memory response
Aspect: biological process
Evidence codes: IDA direct assay

Genes annotated directly (2):
- CD160 (CD160 molecule): involved in, IDA PMID:18193050
- TNFRSF14 (TNF receptor superfamily member 14): involved in, IDA PMID:18193050
